# vagus nerve morphogenesis

Organism: Homo sapiens
Source: Harmonizome dataset GO Biological Process Annotations 2015
Set type: biological process

The process in which the anatomical structure of the vagus nerve is generated and organized. This nerve is primarily sensory but also has visceromotor components. It originates in the brain stem and controls many autonomic functions of the heart, lungs, stomach, pharynx, larynx, trachea, esophagus and other gastrointestinal tract components. It controls some motor functions such as speech. The sensory branches mediate sensation from the pharynx, larynx, thorax and abdomen; it also innervates taste buds in the epiglottis. (Gene Ontology, GO_0021644)

Genes (2):
- PLXNA4 (plexin A4)
- TBX1 (T-box transcription factor 1)

Link: http://amigo.geneontology.org/amigo/term/GO:0021644
